Organism: Drosophila melanogaster
Source: Alliance of Genome Resources curated wild-type expression

Genes expressed here (1):
- eg (eagle): (embryonic stage 16, immunohistochemistry) PMID:12417636

Structure: larval A1-7-innervating SBM motor neuron
Motor neuron developing from the neuroblast NB2-4 lineage that innervates the external segment border muscle of abdominal segments 1 to 7 (Schmid et al., 1999). It exits the ventral nerve cord via the segmental nerve SNa branch and innervates the SBM muscle of the same segment with type Ib boutons (Hoang and Chiba, 2001; Zarin and Labrador, 2019).
Identifier: FBbt:00110276
Synonyms: A1-7 MN-SBM; A1-7 MN8-Ib
Parent terms: is a abdominal segment motor neuron; is a NB2-4 lineage primary neuron; is a larval A1-7-innervating SN motor neuron; is a larval SBM motor neuron
